# natural killer cell mediated immunity

Organism: Homo sapiens
Source: miEAA, miRPathDB GO Biological process mature

microRNAs (2):
- hsa-miR-126-3p
- hsa-miR-186-5p
